Organism: Homo sapiens
Source: Probes & Drugs

Targets (5):
- PMP22 (peripheral myelin protein 22): biochemical pActivity 4.12
- LMNA (lamin A/C): biochemical pActivity 4.85
- APEX1 (apurinic/apyrimidinic endodeoxyribonuclease 1): biochemical pActivity 4.4
- TSPO (translocator protein): agonist
- THRB (thyroid hormone receptor beta): biochemical pActivity 4.3

Compound: CHLORMEZANONE
